Relations of Homo sapiens FBXL3 in MSigDB transcription factor motif sets, through Pathway Commons

FBXL3 has its expression controlled by STAT3.